# GSG1

Organism: Homo sapiens
Source: miEAA, miRTarBase mature

microRNAs (29):
hsa-miR-103a-3p hsa-miR-107 hsa-miR-1227-3p hsa-miR-15a-5p hsa-miR-15b-5p hsa-miR-16-5p hsa-miR-195-5p hsa-miR-2054 hsa-miR-3121-5p hsa-miR-3650 hsa-miR-424-5p hsa-miR-4524a-5p hsa-miR-4524b-5p hsa-miR-455-5p hsa-miR-4659a-5p hsa-miR-4659b-5p hsa-miR-4666a-5p hsa-miR-4711-3p hsa-miR-4716-5p hsa-miR-4781-3p hsa-miR-497-5p hsa-miR-500a-5p hsa-miR-501-5p hsa-miR-503-5p hsa-miR-511-5p
hsa-miR-646 hsa-miR-6830-3p hsa-miR-6838-5p hsa-miR-877-3p
